CXXC5 (CXXC finger protein 5)
Homo sapiens, ChEA3 tissue library, endocrine glands

Content: genes co-expressed with the factor in samples of this tissue

Co-expressed genes (300):
IGBP1, PODXL2, VAMP8, KIAA2013, INPP5K, CST3, ZFAND2B, BLNK, QARS, RASL12, CCDC120, ORMDL3, RAB25, PTTG1IP, PTPN18, LAD1, FOXP4, ZBTB42, SAMD1, IFNGR2, NT5C3B, PMVK, ADGRG1, CHST15, S100A1,
PLEKHA4, HDAC1, ALDH5A1, AP1M2, YDJC, ENPP5, MYH14, ABI3, ELMO3, INHBB, TREM2, ALOX5, ARHGEF16, RPS4X, TMEM125, PTPRA, YIPF1, CLDN3, UBE2I, C2CD4D, EPHB6, HLA-DRB3, UBE2QL1, GNB2, SLC44A2,
DLG3, VEGFB, ABCA2, IGSF8, RNF224, S100A13, CDK10, TLE5, S100A5, RHOG, CD81, TMEM42, GIMAP4, S100A14, ARMH3, EIF2D, TMC4, NUDCD3, SLC22A17, PATZ1, LY86, XXCOS-LUCA11.5, GGT1, DYNC2I2, ERBB2,
FUCA1, CDC42BPG, SELENOW, EVPL, CRYGN, CRIP2, SLC6A13, SOWAHA, OSGEP, CLIC3, SSH3, PRMT2, PRKCSH, KLC4, DLX3, CD53, SEC11C, EPS8L1, TCERG1L, NOXRED1, EEF1G, CHI3L2, JMJD4, TSKU, POLRMT,
PPCS, FCGRT, RP11-25H11.1, ECRG4, ABHD12, ALKAL1, PRSS8, PITPNM1, ZNF319, SPRYD3, CAMSAP3, RP11-481K16.2, WFDC2, CD164L2, DOK1, RP11-420H19.3, RPL12P25, FASLG, AC010492.5, PLSCR5, RP11-1166P10.7, AC096649.1, COX4I2, PDE4B, CTD-2015H6.2,
DNALI1, RP11-959F10.5, LHPP, F11R, TMEM267, VWA1, IFNAR1, RP11-848P1.7, THEM5, TYROBP, RAB11B, TMT1B, MFSD6L, RP11-3L10.3, MXRA8, HNRNPUL2, ELOVL1, TRIM8, USP50, AC093106.4, JUP, AC009362.2, LMTK3, RP11-115L11.1, GIMAP5,
DDAH2, STYXL1, LPAR5, UBTF, BHLHE41, LTBP3, EIF3LP2, AC025750.5, ABHD14B, HCN4, IGBP1P1, FBXL16, RPL23AP71, CALCOCO1, RUSF1, PLXNB2, SRSF9, WDR86, C1QTNF5, NHERF2, TCEAL4, GPR108, HNRNPA1P38, RASD2, RETREG2,
RP11-216L13.16, RP1-228P16.7, RP11-389O22.5, SNX29P1, PDE9A, C1orf210, RPL15P20, AC018735.1, CITED1, SLC38A10, GRB7, MYL12BP2, ALKBH7, RHPN1, PGAP3, UBTFL6, RPS27P23, NFATC2, MARCKSL1, RP11-330H6.5, MAL, RPL12P10, LSR, KDF1, RNASE6,
TMEM129, PRPF6, C1orf115, ACTBP8, RP11-529H20.3, SELENOWP1, CLDN7, HNRNPA1P22, AL358852.1, ENOPH1, RNH1, AC017083.2, RAB27A, ANHX, OR51E1, ECI1, MCRS1, TMCO2, COXFA4L2, ZNF575, CH507-9B2.3, NAB2, RPS4XP13, TACSTD2, LGALS3,
RPL5P10, CNKSR1, NFKBIL1, ETV4, OR4D10, CERS4, RSPO4, AP000350.10, SACK1C, CIMAP3, PABPC1P4, C11orf52, TNFSF13, HEY2, PPM1M, RPL26P35, AMY1C, RAD51B, NPC2, TUBB8P7, RP11-118H4.1, VPS28, ERFE, LRRC3, CTD-2073O6.1,
EEF1GP2, ZNF524, RP11-359H3.1, NTAQ1, AC008065.1, PARVG, PBXIP1, AC072052.7, RXRG, RP4-570O12.2, RP11-734J24.1, GPX1, ZNF865, MMP15, TMEM141, TSTD1, SIGIRR, CCNI, AQP1, RP11-390K5.1, FMO9P, AIMP2, SPINT2, CNDP2, RP11-302F12.1,
DAB2IP, ISLR, RP11-12M9.4, CYTH4, AC012501.3, VSIG2, ANKRD37, OCEL1, FYN, ACOX2, CD74, KLK10, TPT1, FKBP8, TMEM43, CARNS1, GABRD, LEMD2, OR7E102P, PPL, AGPAT2, PLA2G2E, CELSR2, SCX, SERPINA1
